ADP-D-ribose binding
Macaca mulatta, Gene Ontology annotations

Binding to ADP-D-ribose, an ADP-aldose having ribose as the aldose fragment.

Identifier: GO:0072570
Parent terms: is a anion binding; is a carbohydrate derivative binding; is a nucleoside phosphate binding; is a heterocyclic compound binding
Child terms with annotated genes: mono-ADP-D-ribose binding (1)
Aspect: molecular function
Evidence codes: IEA electronic annotation

Genes annotated directly (1):
- PARP9 (poly(ADP-ribose) polymerase family member 9): enables, IEA

Further genes annotated to more specific terms (1):
TRPM2
